# Ullrich congenital muscular dystrophy 1A

Organism: Homo sapiens
Source: Alliance of Genome Resources disease annotations
Evidence codes: IAGP association of genotype and phenotype; IEA electronic annotation

An Ullrich congenital muscular dystrophy characterized by generalized muscle weakness and striking hypermobility of distal joints in conjunction with variable contractures of more proximal joints and normal intelligence that has material basis in homozygous, compound heterozygous, or heterozygous mutation in the COL6A1 gene on chromosome 21q22.

Associated genes (1):
- COL6A1 (collagen type VI alpha 1 chain): implicated, IAGP | implicated via orthology, IEA based on Col6a1 (Mmu)

Identifier: DOID:0060946
Synonyms: UCMD1A
Parent terms: is a Ullrich congenital muscular dystrophy
